Organism: Caenorhabditis elegans
Source: WormEnrichr library GO Biological Process GeneRIF Predicted zscore
Set type: genes predicted for the term from their co-expression with genes already linked to it

Genes (200):
mrck-1, wdfy-3, gex-3, cam-1, F39C12.1, lrp-2, sax-3, mep-1, npp-8, unc-26, efn-4, spc-1, tol-1, tam-1, zoo-1, C52B9.8, pole-1, afd-1, let-526, hmp-1, set-16, csk-1, rgr-1, mig-38, Y79H2A.3,
pqn-15, chd-3, Y39G10AR.11, cdh-4, T24B8.7, atm-1, dpy-28, smc-3, picd-1, rpm-1, cip-2A, sdc-3, chd-7, swsn-7, dip-2, scc-3, lin-59, jac-1, sam-10, unc-33, pqn-41, vab-1, cdh-3, ptp-3, trpp-9,
K10C3.4, lex-1, apc-17, ten-1, hcp-6, hmr-1, src-1, B0511.12, crb-1, plx-2, bltp-2, citk-1, cdc-25.2, dpy-21, npp-21, alg-2, tlk-1, lin-38, gcn-2, gei-8, tres-1, him-1, pbrm-1, ani-1, lrk-1,
sdc-1, F54B3.1, T26C12.3, citk-2, cnk-1, jmjd-2, vps-50, cls-3, math-33, depd-5, capg-1, apr-1, mask-1, evl-14, spat-3, smk-1, bet-2, attf-3, lin-36, ddr-2, isw-1, hrpr-1, swsn-1, soap-1, magi-1,
sma-9, adr-1, ceh-44, pqn-80, pqe-1, mtm-3, lat-1, cbp-1, mel-28, sup-26, zfp-1, rpi-2, prp-8, tftc-1, npp-3, rbc-2, coh-1, cnt-2, F12F6.1, scc-2, let-418, F46H5.4, Y92H12BM.1, daf-1, mbk-2,
nurf-1, sma-1, ppm-1.D, gei-4, gogo-1, sftb-1, C06B8.7, set-26, top-2, Y50D7A.8, trr-1, taf-1, unc-34, lin-13, magu-1, din-1, ric-8, unc-73, baz-2, cpsf-1, dpy-22, arid-1, swsn-4, emb-5, let-711,
lsy-12, cmtr-1, egl-27, ama-1, spt-5, unc-70, let-363, xpo-1, hecd-1, lst-6, unc-71, snrp-200, npp-10, pop-1, let-765, sin-3, rig-4, unc-40, pqn-87, spr-5, sas-1, sax-7, inx-3, pis-1, sax-2,
nsy-1, phkb-1, plx-1, mab-20, Y77E11A.7, pig-1, pkn-1, H05C05.1, ebax-1, ssl-1, Y60A3A.11, sel-2, phf-10, sur-2, Y48G1C.8, rbr-2, syd-2, wnk-1, ubr-5, daf-2, nlr-1, smc-4, pqn-65, mcd-1, gex-2

Gene set: negative regulation of cell division (GO:0051782)
